actin filament-based movement
Homo sapiens, miEAA, miRPathDB GO Biological process mature

microRNAs (6):
- hsa-miR-23a-3p
- hsa-miR-9-5p
- hsa-miR-133b
- hsa-miR-6825-3p
- hsa-miR-1-3p
- hsa-miR-133a-3p
